Transcription factor: NKX2-8 (NK2 homeobox 8)
Species: Homo sapiens
Database: ChEA3 tissue library, retina
Content: genes co-expressed with the factor in samples of this tissue

Co-expressed genes (300):
SLC7A5P2, STUM, NKX2-1, SLX1A, MRPS34, RP11-810P12.1, ESRRA, CARD11, MRM3, ZG16B, HOXC6, KMT5AP1, HES7, ZFHX3, MRPS26, PPP1R35, MID1IP1, DUSP9, LSM4, CTD-2116N17.1, CTD-2509G16.1, ZBTB45P1, CTU1, MAPK9, PDF,
RPL13P12, RP11-872D17.8, RP5-862P8.3, UBL4A, IFRD2, PLEKHH3, C19orf48P, RNASEH2A, YDJC, SNRPB, POLR3E, GTF2IRD1P1, THOC3, RP11-680G24.4, TEX101, RPL21P4, DYNC2I2, TPT1P12, FOXB2, HMGN2P13, RP11-24H1.1, NUBP2, CTC-429P9.4, CDKN2A, MAFK,
PIM3, PPAN, AC091492.2, LRFN4, RCC1L, NOP16, RHOG, BANF1P3, FASTKD4, RPL13P, PGP, CHCHD2P8, RP11-977G19.10, TIMM44, RP1-102E24.1, MYPN, IKBKGP1, ACTG1P23, MCRIP2P1, KRT8P22, RRM1, CTD-2086L14.1, DNAJA3, CHCHD2P9, PPP2R3B,
RP11-70F11.2, ZNF622, INO80E, NSUN5, RP11-465N4.2, DDX39A, SSTR1, BOLA2, CROCCP5, AL021546.6, GADD45GIP1, MRI1, HOXA6, MRPL17, DDX54, RPS2P46, RP5-1118D24.2, METTL26, RP11-169K16.8, AC139143.2, RNASEK-C17orf49, PPIAL4F, FCGR2A, HNRNPA1P33, NTMT1,
PAGE1, ARRDC2, SLC43A3, RP11-346M5.1, GCDH, NUS1P1, RP11-158N24.1, SIVA1, MRPL4, H2AX, IER5, LIME1, GRK6, RASSF1, ENKD1, RP11-887P2.3, RP11-302M6.4, AC004692.5, TEDC1, CTD-2139B15.1, KRT18P27, PKMP4, HOXC13, OSBPL5, RP11-748H22.1,
MRPS24, HOXC5, GPATCH4, MRPL23, CTD-2013N17.1, PTCD1, AGFG2, PFN1P1, TEDC2, TCFL5, MAGEB2, KRT8P36, HOXC11, MED22, MRPS12, UBE2SP2, MFSD12, HOXA11, RPL18P13, GAPDHP31, MAGEB6, PRMT3, RPS26P13, CTA-351J1.1, RP11-313M3.1,
H3C9P, PRKRIP1, RPL5P5, RP3-406C18.1, CPS1, RP11-368N21.1, KRT8P9, SEPHS2P1, HOXA10-HOXA9, MRM1, CCDC74BP1, KRT18P8, GAPDHP28, ASB9, MRPS35P3, ALPP, AKAP8P1, C11orf86, RPS24P17, ARIH2P1, CT83, ALPI, PRSS21, SHMT2, UQCC4,
DDX56, ALDH7A1P1, NPM1P47, RPSAP66, OXCT1, PDCD6, BRIX1, S100P, MCM7, RP11-470B22.1, RPL10P1, HOXA13, RPL7AP33, E4F1, KB-1683C8.1, MAGEA3, CTD-2311A18.1, PSCA, RP3-342P20.2, RP11-471B18.1, ALPG, POLD1, RPS2P2, TRAPPC2P3, MISP,
RP5-1106E3.1, RUVBL2, PPP4C, RAP2CP1, IPO8P1, MSNP1, TRAP1, GAPDHP58, RP11-736N17.9, RP11-371E8.2, TLX3, E2F4, SLC12A3, CTC-295J13.3, CTC-340A15.1, CTD-2550O8.5, GRK2, RP1-49C23.1, RP5-1053E7.3, PCSK9, ECI1, GCSHP1, TRIP13, RPL3P1, RPS2P28,
RP11-438N5.2, KRT8P37, ALYREF, SAPCD2, RP11-599B13.9, RPL7AP14, PSMA7, FOXN1, ZBTB45P2, RP1-140J1.4, MAGEA6, GAPDHP32, CKS1B, RP1-6P5.2, TNFSF9, RPL23AP46, EBNA1BP2, AC005795.1, SPINK6, GTPBP6, TSR3, TSFM, KRT18P10, BST2, CENPN,
PKP3, UBE2S, TK1, RPS2P7, RP11-160C18.4, CHTF18, CYB5B, CTD-2666L21.2, AC009299.5, HOXA10, RPS2P48, HOXB6, CCNQ, AC092570.1, ART1, FAUP1, RP11-439L8.2, F8A2, RPSAP3, RPUSD1, MTND3P1, POU2AF2, RP11-395M19.1, SERPINH1P1, HSPA8P20,
IGHV1OR15-4, RP11-361C13.1, HNRNPA1P27, RP4-583P15.15, RP11-344N17.11, AC087762.1, GAPDHP24, HMG20B, PLEKHF1, RPS2P52, MSLN, STOML2, TELO2, LENG9, ELMO3, PRPS2, RP11-221H10.2, KRT18P2, FOXF2, FADD, KCNK15, RP5-878I13.1, LONP1, RPS7P14, RPSAP65
